phosphatidylinositol 3-kinase binding
Homo sapiens, miEAA, miRPathDB GO Molecular function mature

microRNAs (4):
hsa-miR-126-3p, hsa-miR-29a-3p, hsa-miR-29b-3p, hsa-miR-5090
